Gene list: MP_ABNORMAL_NEUROTRANSMITTER_UPTAKE
Species: Mus musculus
Database: MSigDB 2026.2.Mm, Mammalian Phenotype Ontology
Description: aberration in the reabsorption of endogenous signaling molecules released into a synaptic cleft; neurotransmitters are released on excitation from the axon terminal of a presynaptic neuron of the central or peripheral nervous system and travel across the synaptic cleft to either excite or inhibit the target cell
Exact source: MP:0003444

Members (8):
Park7 Slc6a4 Slc6a3 Slc18a2 Slc17a8 Slc6a1 Slc17a7 Eef1a2
